Organism: Sus scrofa
Source: Gene Ontology annotations
Aspect: biological process
Further genes annotated only to more specific terms: 1209
Evidence codes: IBA biological aspect of ancestor; IEA electronic annotation

Genes annotated directly: involved in, IEA (25):
ADGRE5 CARD11 CCL25 CD28 CD3D CD79B CD80 CTSF EBI3 IFNGR1 IL18RAP JAK2 JAML KMT2A LCP2 LOC100516420 LOC100518417 PTPRJ PTX3 SH2D1A TCF7 TNFAIP3 XRCC6 ZBP1 ZFPM1

Genes annotated directly: involved in, IBA (5):
IRF3 IRF4 IRF5 IRF6 IRF9

GO term: immune system process
Any process involved in the development or functioning of the immune system, an organismal system for calibrated responses to potential internal or invasive threats.
Identifier: GO:0002376
Parent terms: is a biological_process
Child terms with annotated genes: leukocyte homeostasis (24); somatic diversification of immune receptors (27); immune effector process (224); activation of immune response (218); myeloid cell homeostasis (59); production of molecular mediator of immune response (27); tolerance induction (7); immune system development (61); immune response (861); antigen processing and presentation (52); lymphocyte costimulation (15); T cell selection (23); leukocyte activation (283); leukocyte migration (118); immunological memory process (2)
